# eggshell formation (GO:0030703)

Organism: Drosophila melanogaster
Source: FlyEnrichr library GO Biological Process GeneRIF Predicted zscore
Set type: genes predicted for the term from their co-expression with genes already linked to it

Genes (44):
18w AGO1 bowl ci Cip4 Dad dally DCP2 dlg1 dlp drpr EcR ed Egfr Eph ewg Fas3 fz2 if Inx2 Inx3 ltl modSP noc Nrg
Nrx-IV ogre Pcf11 PKD Pkn PlexA PlexB pyr Rtnl1 sano Sdc shg sinu sog Sxl ths tkv vari wnd
